microRNA set: protein localization to mitotic spindle (GO:1902480)
Species: Mus musculus
Database: miEAA, GO Annotations indirect mature

microRNAs (4):
- mmu-miR-539-5p
- mmu-miR-19a-3p
- mmu-miR-706
- mmu-miR-19b-3p
